GO term: CDP-diacylglycerol biosynthetic process
Species: Candida parapsilosis CDC317
Database: Gene Ontology annotations
Description: The chemical reactions and pathways resulting in the formation of CDP-diacylglycerol, CDP-1,2-diacylglycerol, a substance composed of diacylglycerol in glycosidic linkage with cytidine diphosphate.
Identifier: GO:0016024
Synonyms: CDP-diacylglycerol anabolism; CDP-diacylglycerol biosynthesis; CDP-diacylglycerol formation; CDP-diacylglycerol synthesis
Parent terms: is a CDP-diacylglycerol metabolic process; is a glycerophospholipid biosynthetic process
Aspect: biological process
Evidence codes: IEA electronic annotation

Genes annotated directly (1):
- PTH1 (putative phosphatidate cytidylyltransferase): acts upstream of or within, IEA
